synapse
Homo sapiens, miEAA, miRPathDB GO Cellular component mature

microRNAs (26):
- hsa-miR-30a-5p
- hsa-miR-451a
- hsa-miR-6763-5p
- hsa-miR-3978
- hsa-miR-875-3p
- hsa-miR-939-5p
- hsa-miR-6124
- hsa-miR-7110-3p
- hsa-miR-487b-3p
- hsa-miR-487a-3p
- hsa-miR-6867-5p
- hsa-miR-3150a-3p
- hsa-miR-1-3p
- hsa-miR-214-3p
- hsa-miR-222-3p
- hsa-miR-6825-5p
- hsa-miR-19a-3p
- hsa-miR-1343-5p
- hsa-miR-574-5p
- hsa-miR-100-5p
- hsa-miR-423-5p
- hsa-miR-378a-3p
- hsa-miR-4433a-5p
- hsa-miR-6818-5p
- hsa-miR-744-5p
- hsa-miR-200c-3p
